Organism: Danio rerio
Source: ZFIN single-gene phenotypes, by affected structure or process
Aspect: biological process

Genes whose perturbation gives this phenotype (1):
- htt (huntingtin): (disrupted) WT + MO1-htt ZDB-PUB-091005-11

Phenotype: regulation of brain-derived neurotrophic factor receptor signaling pathway
Any process that modulates the frequency, rate or extent of signaling via the brain-derived neurotrophic factor receptor signaling pathway.
Identifier: GO:0031548
Synonyms: regulation of BDNF receptor signaling pathway; regulation of BDNF receptor signalling pathway; regulation of brain-derived neurotrophic factor receptor signalling pathway
Parent terms: is a regulation of signal transduction
Regulates: regulates brain-derived neurotrophic factor receptor signaling pathway
